Organism: Xenopus tropicalis
Source: Gene Ontology annotations
Aspect: biological process
Evidence codes: IBA biological aspect of ancestor; IEA electronic annotation

Genes annotated directly (1):
- pcm1 (pericentriolar material 1): acts upstream of or within, IEA | involved in, IBA

Genes annotated directly: involved in, IBA (5):
- cep19 (centrosomal protein 19kDa)
- tuft1 (tuftelin 1)
- nin (ninein)
- ccdc68 (coiled-coil domain containing 68)
- ninl (ninein like)

GO term: microtubule anchoring at centrosome
Any process in which a microtubule is maintained in a specific location in a cell by attachment to a centrosome.
Identifier: GO:0034454
Parent terms: is a microtubule anchoring at microtubule organizing center
